cellular response to thyroid hormone stimulus
Homo sapiens, Gene Ontology annotations

A change in state or activity of a cell (in terms of movement, secretion, enzyme production, gene expression, etc.) as a result of a thyroid hormone stimulus.

Identifier: GO:0097067
Parent terms: is a cellular response to hormone stimulus; is a response to thyroid hormone
Child terms with annotated genes: cellular response to thyroxine stimulus (2)
Aspect: biological process
Evidence codes: IBA biological aspect of ancestor; IDA direct assay; IEA electronic annotation; IEP expression pattern

Genes annotated directly (10):
- THRB (thyroid hormone receptor beta): involved in, IDA PMID:9368056
- CTSS (cathepsin S): involved in, IEP PMID:21217776
- CTSB (cathepsin B): involved in, IEP PMID:21217776
- RDX (radixin): involved in, IEA
- CTSL (cathepsin L): involved in, IEP PMID:21217776
- BRD8 (bromodomain containing 8): involved in, IDA PMID:9368056
- MED1 (mediator complex subunit 1): involved in, IDA PMID:18391015; IBA; IEA
- CTSH (cathepsin H): involved in, IEP PMID:21217776; IEA
- INHBB (inhibin subunit beta B): involved in, IEA
- GHSR (growth hormone secretagogue receptor): involved in, IEA

Further genes annotated to more specific terms (2):
- GCLC (glutamate-cysteine ligase catalytic subunit)
- GCLM (glutamate-cysteine ligase modifier subunit)
